Macaca mulatta: curated Gene Ontology annotations (part 5 of 8)
Source: UniProt-GOA
Evidence codes: EXP inferred from experiment; IDA direct assay; IEP expression pattern; IMP mutant phenotype; IPI physical interaction; ISS sequence or structural similarity; NAS non-traceable author statement; TAS traceable author statement

negative regulation of membrane protein ectodomain proteolysis (biological process, GO:0051045)
- IL10: involved in, ISS

negative regulation of metanephric mesenchymal cell migration (biological process, GO:2000590)
- APM1: involved in, ISS

negative regulation of metanephric nephron tubule epithelial cell differentiation (biological process, GO:0072308)
- STAT1: involved in, ISS

negative regulation of metaphase/anaphase transition of meiotic cell cycle (biological process, GO:1902103)
- MOS: involved in, ISS (happens during female meiosis II)

negative regulation of microtubule depolymerization (biological process, GO:0007026)
- GAS2L2: involved in, ISS
- GAS2L1: involved in, ISS

negative regulation of mitochondrial depolarization (biological process, GO:0051902)
- ALB: involved in, ISS
- 6-16: involved in, ISS

negative regulation of monocyte chemotactic protein-1 production (biological process, GO:0071638)
- APOD: involved in, ISS

negative regulation of monocyte differentiation (biological process, GO:0045656)
- MYC: involved in, ISS

negative regulation of mononuclear cell proliferation (biological process, GO:0032945)
- LILRB1: involved in, ISS

negative regulation of myoblast differentiation (biological process, GO:0045662)
- TGFB1: involved in, ISS
- SOX9: involved in, ISS

negative regulation of myoblast proliferation (biological process, GO:2000818)
- MSTN: involved in, ISS

negative regulation of natural killer cell mediated cytotoxicity (biological process, GO:0045953)
- NKG2A: involved in, ISS
- LILRB1: involved in, ISS
- KLRD1: involved in, ISS

negative regulation of neuron apoptotic process (biological process, GO:0043524)
- PPARGC1A: involved in, ISS
- TYRO3: involved in, ISS
- F2R: involved in, ISS
- SOD1: involved in, ISS

negative regulation of neuron differentiation (biological process, GO:0045665)
- MED1: involved in, ISS

negative regulation of neuron migration (biological process, GO:2001223)
- ADGRG1: involved in, ISS

negative regulation of neuron projection development (biological process, GO:0010977)
- DPYSL3: involved in, ISS
- SPOCK1: involved in, ISS

negative regulation of nitric oxide biosynthetic process (biological process, GO:0045019)
- OPRM1: involved in, ISS
- PTGIS: involved in, ISS

negative regulation of non-canonical Wnt signaling pathway (biological process, GO:2000051)
- SFRP4: involved in, ISS

negative regulation of odontoblast differentiation (biological process, GO:1901330)
- MSX1: involved in, ISS

negative regulation of oligodendrocyte apoptotic process (biological process, GO:1900142)
- GAS6: involved in, ISS

negative regulation of ossification (biological process, GO:0030279)
- SOX9: involved in, ISS

negative regulation of osteoblast differentiation (biological process, GO:0045668)
- GREM1: involved in, ISS
- SOX9: involved in, ISS

negative regulation of osteoclast development (biological process, GO:2001205)
- LILRB1: involved in, ISS

negative regulation of osteoclast differentiation (biological process, GO:0045671)
- CCL3: involved in, ISS

negative regulation of oxidative stress-induced intrinsic apoptotic signaling pathway (biological process, GO:1902176)
- PPIA: involved in, ISS

negative regulation of peptidase activity (biological process, GO:0010466)
- EPPIN: involved in, ISS

negative regulation of phagocytosis (biological process, GO:0050765)
- APM1: involved in, ISS

negative regulation of phosphatidylinositol 3-kinase/protein kinase B signal transduction (biological process, GO:0051898)
- MAGI2: involved in, ISS
- FLCN: involved in, ISS
- HYAL2: involved in, ISS

negative regulation of photoreceptor cell differentiation (biological process, GO:0046533)
- SOX9: involved in, ISS

negative regulation of platelet-derived growth factor receptor signaling pathway (biological process, GO:0010642)
- APM1: involved in, ISS
- APOD: involved in, ISS

negative regulation of platelet-derived growth factor receptor-alpha signaling pathway (biological process, GO:2000584)
- APM1: involved in, ISS

negative regulation of prostatic bud formation (biological process, GO:0060686)
- SULF1: involved in, ISS

negative regulation of protein K48-linked ubiquitination (biological process, GO:0061944)
- PPIA: involved in, ISS

negative regulation of protein binding (biological process, GO:0032091)
- BAX: involved in, ISS

negative regulation of protein import into nucleus (biological process, GO:0042308)
- APOD: involved in, ISS

negative regulation of protein kinase activity (biological process, GO:0006469)
- THY1: involved in, ISS
- PPIA: involved in, ISS

negative regulation of protein phosphorylation (biological process, GO:0001933)
- PPIA: involved in, ISS

negative regulation of release of cytochrome c from mitochondria (biological process, GO:0090201)
- 6-16: involved in, ISS

negative regulation of renal albumin absorption (biological process, GO:2000533)
- GAS6: involved in, ISS

negative regulation of renin secretion into blood stream (biological process, GO:1900134)
- F2R: involved in, ISS

negative regulation of retinoic acid biosynthetic process (biological process, GO:1900053)
- AKR1C1: involved in, ISS

negative regulation of ruffle assembly (biological process, GO:1900028)
- OMA1: involved in, ISS

negative regulation of satellite cell differentiation (biological process, GO:1902725)
- MSTN: involved in, ISS

negative regulation of serotonin secretion (biological process, GO:0014063)
- LILRB1: involved in, ISS

negative regulation of single stranded viral RNA replication via double stranded DNA intermediate (biological process, GO:0045869)
- APOBEC3G: involved in, IDA PMID:21835787
- APOBEC3H: involved in, IDA PMID:16571802; involved in, IDA PMID:21835787
- HMGA2: involved in, ISS

negative regulation of skeletal muscle satellite cell proliferation (biological process, GO:1902723)
- MSTN: involved in, ISS

negative regulation of skeletal muscle tissue development (biological process, GO:0048642)
- TGFB1: involved in, ISS

negative regulation of smooth muscle cell apoptotic process (biological process, GO:0034392)
- ESR1: involved in, ISS

negative regulation of smooth muscle cell proliferation (biological process, GO:0048662)
- ANG: involved in, ISS
- APOD: involved in, ISS

negative regulation of smooth muscle cell-matrix adhesion (biological process, GO:2000098)
- APOD: involved in, ISS

negative regulation of smooth muscle contraction (biological process, GO:0045986)
- ADRB3: involved in, ISS

negative regulation of steroid biosynthetic process (biological process, GO:0010894)
- NR0B1: acts upstream of, ISS

negative regulation of stress fiber assembly (biological process, GO:0051497)
- OMA1: involved in, ISS

negative regulation of stress-activated MAPK cascade (biological process, GO:0032873)
- MYC: involved in, ISS
- PPIA: involved in, ISS

negative regulation of substrate adhesion-dependent cell spreading (biological process, GO:1900025)
- RCC2: involved in, ISS
- OMA1: involved in, ISS

negative regulation of synapse maturation (biological process, GO:2000297)
- ARHGEF15: involved in, ISS

negative regulation of synaptic transmission (biological process, GO:0050805)
- APM1: involved in, ISS

negative regulation of toll-like receptor signaling pathway (biological process, GO:0034122)
- NFKBIL1: involved in, ISS
- TYRO3: involved in, ISS

negative regulation of transcription by RNA polymerase II (biological process, GO:0000122)
- TFAP2B: involved in, ISS
- FLCN: involved in, ISS
- IRF2BPL: involved in, ISS PMID:17627301
- FNIP1: involved in, ISS
- NFKB1 (Nuclear factor NF-kappa-B p105 subunit): involved in, ISS
- MED1: involved in, ISS
- HMGA2: involved in, ISS
- FNIP2: involved in, ISS
- PDE2A3: involved in, ISS
- FASLG: involved in, ISS
- TBL1Y: involved in, ISS

negative regulation of transcription elongation by RNA polymerase II (biological process, GO:0034244)
- PPP1R10: involved in, ISS

negative regulation of transforming growth factor beta production (biological process, GO:0071635)
- LILRB1: involved in, ISS

negative regulation of translation in response to stress (biological process, GO:0032055)
- ANG: involved in, ISS

negative regulation of tumor necrosis factor production (biological process, GO:0032720)
- NFKBIL1: involved in, ISS
- LILRB1: involved in, ISS
- APM1: involved in, ISS
- GAS6: involved in, ISS
- CHRNA7: involved in, ISS

negative regulation of tumor necrosis factor-mediated signaling pathway (biological process, GO:0010804)
- APM1: involved in, ISS
- GAS6: involved in, ISS

negative regulation of type II interferon production (biological process, GO:0032689)
- drb1: involved in, ISS
- LILRB1: involved in, ISS
- GAS6: involved in, ISS

negative regulation of vascular associated smooth muscle cell migration (biological process, GO:1904753)
- APM1: involved in, ISS

negative regulation of vascular associated smooth muscle cell proliferation (biological process, GO:1904706)
- APM1: involved in, ISS

negative regulation of vascular permeability (biological process, GO:0043116)
- PDE2A3: involved in, ISS
- RAMP2: involved in, ISS

negative regulation of viral genome replication (biological process, GO:0045071)
- ATG7: involved in, IMP PMID:25127057
- OAS1: involved in, ISS
- TRIM5: involved in, IMP PMID:25127057
- BECN1: involved in, IMP PMID:25127057
- PLSCR1: involved in, ISS
- SQSTM1: involved in, IMP PMID:25127057

nephron tubule epithelial cell differentiation (biological process, GO:0072160)
- MTSS1: involved in, ISS

neural crest cell fate specification (biological process, GO:0014036)
- SOX9: involved in, ISS

neurofilament cytoskeleton organization (biological process, GO:0060052)
- SOD1: involved in, ISS

neurogenesis (biological process, GO:0022008)
- SPOCK1: involved in, ISS

neuron cellular homeostasis (biological process, GO:0070050)
- TYRO3: involved in, ISS

neuron migration (biological process, GO:0001764)
- SPOCK1: involved in, ISS

neuron projection development (biological process, GO:0031175)
- APOE: involved in, ISS

neuronal action potential (biological process, GO:0019228)
- GPER1: involved in, IDA PMID:19131510

neuronal signal transduction (biological process, GO:0023041)
- MACO1: involved in, ISS

neuropeptide catabolic process (biological process, GO:0010813)
- CTSH: involved in, ISS

neuropeptide signaling pathway (biological process, GO:0007218)
- NPSR1: involved in, ISS

neutrophil activation (biological process, GO:0042119)
- CAMP: involved in, ISS
- IL15: involved in, ISS

neutrophil chemotaxis (biological process, GO:0030593)
- CXCL8: involved in, ISS
- CXADR: involved in, ISS
- PPIA: involved in, ISS
- CCL3: involved in, ISS

nose development (biological process, GO:0043584)
- MSX1: involved in, ISS

notochord formation (biological process, GO:0014028)
- CRB2: involved in, ISS

nuclear fragmentation involved in apoptotic nuclear change (biological process, GO:0030264)
- GPER1: involved in, ISS

nuclear receptor-mediated steroid hormone signaling pathway (biological process, GO:0030518)
- ESR1: involved in, ISS
- MED1: involved in, ISS
- GPER1: involved in, ISS

nucleosome assembly (biological process, GO:0006334)
- HMGB1: involved in, ISS
- SOX9: involved in, ISS
- HMGB2: involved in, ISS

nucleotide-excision repair (biological process, GO:0006289)
- KIR1D: involved in, ISS
- TP53: involved in, ISS

oligodendrocyte apoptotic process (biological process, GO:0097252)
- TP53: involved in, ISS

oligodendrocyte progenitor proliferation (biological process, GO:0070444)
- ADGRG1: involved in, ISS

oncogene-induced cell senescence (biological process, GO:0090402)
- HMGA2: involved in, ISS

osteoblast differentiation (biological process, GO:0001649)
- CCL3: involved in, ISS

osteoclast development (biological process, GO:0036035)
- ATP6AP1: involved in, ISS

otic vesicle formation (biological process, GO:0030916)
- SOX9: involved in, ISS

ovarian follicle development (biological process, GO:0001541)
- SOD1: involved in, ISS

ovulation (biological process, GO:0030728)
- HPGD: involved in, ISS

ovulation cycle (biological process, GO:0042698)
- TYRO3: involved in, ISS

oxidative stress-induced premature senescence (biological process, GO:0090403)
- PLA2R1: involved in, ISS

paracrine signaling (biological process, GO:0038001)
- CD34: involved in, ISS

parturition (biological process, GO:0007567)
- HPGD: involved in, ISS

peptide metabolic process (biological process, GO:0006518)
- MME: involved in, ISS

peptidyl-cysteine S-nitrosylation (biological process, GO:0018119)
- NOS2 (Nitric oxide synthase, inducible): involved in, ISS

peptidyl-methionine modification (biological process, GO:0018206)
- APOA2 (Apolipoprotein A-II): involved in, ISS

peripheral nervous system axon regeneration (biological process, GO:0014012)
- APOD: involved in, ISS

peripheral nervous system myelin maintenance (biological process, GO:0032287)
- SOD1: involved in, ISS

peroxisome proliferator activated receptor signaling pathway (biological process, GO:0035357)
- PPARG: involved in, ISS

phagocytosis (biological process, GO:0006909)
- LEPR: involved in, ISS
- LEP: involved in, ISS
- GAS6: involved in, ISS

phagocytosis, engulfment (biological process, GO:0006911)
- AIF1: involved in, ISS
- MYH9: involved in, ISS (has input collagen type I trimer)
- GSN: involved in, ISS (has input collagen type I trimer)

phosphate-containing compound metabolic process (biological process, GO:0006796)
- TGFB1: involved in, ISS

phosphatidylinositol 3-kinase/protein kinase B signal transduction (biological process, GO:0043491)
- FCGR3A: involved in, ISS

phosphatidylinositol biosynthetic process (biological process, GO:0006661)
- PLCG2: involved in, ISS
- CDS1: involved in, ISS

phospholipase C-activating G protein-coupled receptor signaling pathway (biological process, GO:0007200)
- OXTR: involved in, ISS
- ESR1: involved in, ISS
- MRGPRX2: involved in, ISS
- F2R: involved in, ISS
- TAAR1: involved in, ISS
- OPRM1: involved in, ISS
- ADGRG1: involved in, ISS

photoreceptor cell outer segment organization (biological process, GO:0035845)
- AHI1: involved in, ISS

phototransduction, visible light (biological process, GO:0007603)
- CHRM1: involved in, ISS (occurs in pinealocyte)
- GNA11: involved in, ISS (occurs in pinealocyte)

pilomotor reflex (biological process, GO:0097195)
- HPN: involved in, ISS

plasma membrane phospholipid scrambling (biological process, GO:0017121)
- PLSCR1: involved in, ISS

platelet activation (biological process, GO:0030168)
- CD40LG: involved in, ISS
- TYRO3: involved in, ISS
- PPIA: involved in, ISS

platelet aggregation (biological process, GO:0070527)
- SLC6A4: involved in, ISS
- TYRO3: involved in, ISS
- PPIA: involved in, ISS

podocyte development (biological process, GO:0072015)
- MAGI2: involved in, ISS

positive regulation of B cell apoptotic process (biological process, GO:0002904)
- IL10: involved in, ISS
- FNIP1: involved in, ISS

positive regulation of BMP signaling pathway (biological process, GO:0030513)
- SULF1: involved in, ISS
- CRB2: involved in, ISS (has input UniProtKB:P21275)

positive regulation of CD8-positive, alpha-beta cytotoxic T cell extravasation (biological process, GO:2000454)
- FADD: involved in, ISS

positive regulation of D-glucose import across plasma membrane (biological process, GO:0046326)
- APM1: involved in, ISS

positive regulation of DNA binding (biological process, GO:0043388)
- TXN (Thioredoxin): involved in, ISS

positive regulation of DNA damage response, signal transduction by p53 class mediator (biological process, GO:0043517)
- PLA2R1: involved in, ISS

positive regulation of DNA topoisomerase (ATP-hydrolyzing) activity (biological process, GO:2000373)
- PLSCR1: involved in, ISS

positive regulation of DNA-templated transcription (biological process, GO:0045893)
- TGFB3: involved in, ISS
- TGFBR1: involved in, ISS
- PPARGC1A: involved in, ISS
- NR1I2 (Nuclear receptor subfamily 1 group I member 2): involved in, ISS
- PPARG: involved in, ISS
- ESR1: involved in, ISS
- NPAS3: involved in, ISS
- NFKB1: involved in, ISS
- MLLT11: involved in, ISS
- BRCA1: involved in, ISS
- KIR1D: involved in, ISS
- STAT1: involved in, ISS
- NKX3-1: involved in, ISS
- MYC: involved in, ISS
- ESR2: involved in, ISS
- TBL1Y: involved in, ISS

positive regulation of ERK1 and ERK2 cascade (biological process, GO:0070374)
- CHI3L1: involved in, ISS
- C5AR1: involved in, ISS
- F2RL1: involved in, ISS
- GPER1: involved in, ISS
- ADRB3: involved in, ISS
- DSTYK: involved in, ISS
- F2R: involved in, ISS
- OPRM1: involved in, ISS
- EGFR: involved in, ISS
- CCL3: involved in, ISS
- NPSR1: involved in, ISS

positive regulation of G protein-coupled receptor signaling pathway (biological process, GO:0045745)
- GPER1: involved in, IDA PMID:19131510; involved in, ISS

positive regulation of G1/S transition of mitotic cell cycle (biological process, GO:1900087)
- AIF1: involved in, ISS

positive regulation of GTPase activity (biological process, GO:0043547)
- THY1: involved in, ISS

positive regulation of MAPK cascade (biological process, GO:0043410)
- TRIM5: involved in, ISS
- GPER1: involved in, ISS
- ADRB3: involved in, ISS
- LEP: involved in, ISS
- F2R: involved in, ISS
- SOD1: acts upstream of or within, ISS
- PPIA: involved in, ISS
- TGFA: acts upstream of, ISS
- CHRNA7: involved in, ISS
- MOS: involved in, ISS (happens during female meiotic nuclear division); involved in, ISS (happens during female meiotic nuclear division; has input UniProtKB:Q63844; has input UniProtKB:P63085)

positive regulation of NLRP3 inflammasome complex assembly (biological process, GO:1900227)
- MYD88: involved in, ISS

positive regulation of Rho protein signal transduction (biological process, GO:0035025)
- F2RL1: involved in, ISS
- F2R: involved in, ISS
- ADGRG1: involved in, ISS

positive regulation of SMAD protein signal transduction (biological process, GO:0060391)
- TGFB1: involved in, ISS
- TGFB2: involved in, ISS

positive regulation of T cell activation (biological process, GO:0050870)
- THY1: involved in, ISS

positive regulation of T cell mediated cytotoxicity (biological process, GO:0001916)
- FADD: involved in, ISS

positive regulation of T cell migration (biological process, GO:2000406)
- AIF1: involved in, ISS

positive regulation of T cell proliferation (biological process, GO:0042102)
- AIF1: involved in, ISS
- CD40LG: involved in, ISS
- LEP: involved in, ISS
- Q9BDM6 (T-cell-specific surface glycoprotein CD28): involved in, ISS

positive regulation of T-helper 1 cell cytokine production (biological process, GO:2000556)
- IL1B: involved in, ISS

positive regulation of T-helper 17 type immune response (biological process, GO:2000318)
- CLEC7A: involved in, ISS

positive regulation of T-helper 2 cell cytokine production (biological process, GO:2000553)
- NLRP3: involved in, ISS

positive regulation of T-helper 2 cell differentiation (biological process, GO:0045630)
- NLRP3: involved in, ISS

positive regulation of TOR signaling (biological process, GO:0032008)
- FLCN: involved in, ISS
- LEP: involved in, ISS
- GAS6: involved in, ISS

positive regulation of TORC1 signaling (biological process, GO:1904263)
- FNIP2: involved in, ISS

positive regulation of Wnt signaling pathway (biological process, GO:0030177)
- SULF1: involved in, ISS

positive regulation of activated T cell proliferation (biological process, GO:0042104)
- FADD: involved in, ISS

positive regulation of adaptive immune response (biological process, GO:0002821)
- FADD: involved in, ISS

positive regulation of amyloid-beta clearance (biological process, GO:1900223)
- APOE: involved in, ISS

positive regulation of androgen secretion (biological process, GO:2000836)
- NKX3-1: involved in, ISS

positive regulation of angiogenesis (biological process, GO:0045766)
- CHI3L1: involved in, ISS
- HYAL1: involved in, ISS
- APLNR: involved in, ISS
- RAMP2: involved in, ISS
- CHRNA7: involved in, ISS
- CD34: involved in, ISS
- PTGIS: involved in, ISS

positive regulation of apoptotic process (biological process, GO:0043065)
- BAX: involved in, ISS
- FLCN: involved in, ISS
- GPER1: involved in, ISS
- LILRB1: involved in, ISS
- MLLT11: involved in, ISS
- STAT1: acts upstream of or within positive effect, ISS
- TNF: involved in, ISS
- TP53: involved in, ISS

positive regulation of appetite (biological process, GO:0032100)
- NPY: involved in, ISS

positive regulation of autophagosome maturation (biological process, GO:1901098)
- ADRB2: involved in, ISS

positive regulation of autophagy (biological process, GO:0010508)
- IFNG: involved in, ISS

positive regulation of blood coagulation (biological process, GO:0030194)
- F2R: involved in, ISS

positive regulation of blood vessel endothelial cell migration (biological process, GO:0043536)
- TGFB1: involved in, ISS

positive regulation of blood vessel endothelial cell proliferation involved in sprouting angiogenesis (biological process, GO:1903589)
- APLNR: involved in, ISS

positive regulation of branching involved in ureteric bud morphogenesis (biological process, GO:0090190)
- SOX9: involved in, ISS

positive regulation of cAMP/PKA signal transduction (biological process, GO:0141163)
- APM1: involved in, ISS
- NPSR1: involved in, ISS

positive regulation of cGAS/STING signaling pathway (biological process, GO:0141111)
- EGFR: involved in, ISS

positive regulation of calcium ion transport (biological process, GO:0051928)
- F2R: involved in, ISS
- CCL3: involved in, ISS

positive regulation of calcium-independent cell-cell adhesion (biological process, GO:0051041)
- Q8HXZ1: involved in, ISS

positive regulation of calcium-mediated signaling (biological process, GO:0050850)
- CCL3: involved in, ISS

positive regulation of canonical NF-kappaB signal transduction (biological process, GO:0043123)
- TRIM5: involved in, ISS; involved in, IDA PMID:23077300
- CLEC7A: involved in, ISS
- APM1: involved in, ISS
- TRAF6: involved in, ISS; involved in, ISS (occurs in fibroblast)

positive regulation of canonical Wnt signaling pathway (biological process, GO:0090263)
- TBL1Y: involved in, ISS

positive regulation of cardiac muscle cell apoptotic process (biological process, GO:0010666)
- ADRB1: involved in, ISS
- ADRB2: involved in, ISS

positive regulation of cardiac muscle cell contraction (biological process, GO:0106134)
- ADRB2: involved in, ISS

positive regulation of cardioblast differentiation (biological process, GO:0051891)
- TGFB2: involved in, ISS

positive regulation of cartilage development (biological process, GO:0061036)
- BMPR2: involved in, ISS
- BMPR1B: involved in, ISS
- SOX9: involved in, ISS

positive regulation of cell adhesion (biological process, GO:0045785)
- TFE3: involved in, ISS
- HYAL1: involved in, ISS
- ADGRG1: involved in, ISS

positive regulation of cell adhesion mediated by integrin (biological process, GO:0033630)
- TGFB2: involved in, ISS

positive regulation of cell cycle (biological process, GO:0045787)
- MSX1: involved in, ISS

positive regulation of cell division (biological process, GO:0051781)
- NKX3-1: involved in, ISS

positive regulation of cell growth (biological process, GO:0030307)
- HYAL1: involved in, ISS
- HPN: involved in, ISS
- EGFR: involved in, ISS

positive regulation of cell migration (biological process, GO:0030335)
- TGFB1: involved in, ISS
- F2RL1: involved in, ISS
- GPER1: involved in, ISS
- F2R: involved in, ISS
- CTSH: involved in, ISS
- CCL3: involved in, ISS

positive regulation of cell population proliferation (biological process, GO:0008284)
- TFAP2B: involved in, ISS
- TGFB1: involved in, ISS
- TGFB3: involved in, ISS
- TGFB2: involved in, ISS
- TIMP1: involved in, ISS
- GPER1: involved in, ISS
- SOX9: involved in, ISS
- AR: involved in, ISS
- STAT1: involved in, ISS
- NKX3-1: involved in, ISS
- F2R: involved in, ISS
- AKR1C1: involved in, ISS
- CHRNA7: involved in, ISS
- TACSTD1: involved in, ISS

positive regulation of cell-substrate adhesion (biological process, GO:0010811)
- PPM1F: involved in, ISS

positive regulation of chemokine production (biological process, GO:0032722)
- F2RL1: involved in, ISS
- MRGPRX2: involved in, ISS

positive regulation of chemotaxis (biological process, GO:0050921)
- PPM1F: involved in, ISS
- TGFB1: involved in, ISS
- F2RL1: involved in, ISS

positive regulation of cholesterol efflux (biological process, GO:0010875)
- APM1: involved in, ISS (occurs in macrophage)
- APOA1: involved in, ISS

positive regulation of chondrocyte differentiation (biological process, GO:0032332)
- SOX9: involved in, ISS

positive regulation of collagen biosynthetic process (biological process, GO:0032967)
- TGFB1: involved in, ISS
- TGFB3: involved in, ISS

positive regulation of corticotropin secretion (biological process, GO:0051461)
- CRHR1: involved in, ISS

positive regulation of cytokine production (biological process, GO:0001819)
- IL10: involved in, ISS
- MRGPRX2: involved in, ISS
- SOD1: involved in, ISS
- PLA2R1: involved in, ISS

positive regulation of cytokine-mediated signaling pathway (biological process, GO:0001961)
- GAS6: involved in, ISS

positive regulation of cytokinesis (biological process, GO:0032467)
- PKP4: involved in, ISS

positive regulation of cytosolic calcium ion concentration (biological process, GO:0007204)
- F2RL1: involved in, ISS
- ESR1: involved in, ISS
- GPER1: involved in, ISS
- F2R: involved in, ISS

positive regulation of defense response to virus by host (biological process, GO:0002230)
- LILRB1: involved in, ISS in interaction with taxon 11676

positive regulation of dendrite development (biological process, GO:1900006)
- KHDC3L: involved in, ISS

positive regulation of dendrite morphogenesis (biological process, GO:0050775)
- CUX2 (Homeobox protein cut-like): involved in, ISS (occurs in cortical layer II; occurs in cortical layer III)

positive regulation of dendritic spine morphogenesis (biological process, GO:0061003)
- CUX2: involved in, ISS (occurs in cortical layer II; occurs in cortical layer III)

positive regulation of double-strand break repair (biological process, GO:2000781)
- KHDC3L: involved in, IMP PMID:33115731; involved in, ISS

positive regulation of endothelial cell apoptotic process (biological process, GO:2000353)
- GPER1: involved in, ISS
- AKR1C1: involved in, ISS

positive regulation of endothelial cell proliferation (biological process, GO:0001938)
- TGFBR1: involved in, ISS
- ANG: involved in, ISS

positive regulation of epidermal growth factor receptor signaling pathway (biological process, GO:0045742)
- TGFB1: acts upstream of, ISS
- GPER1: involved in, ISS

positive regulation of epithelial cell differentiation (biological process, GO:0030858)
- SOX9: involved in, ISS

positive regulation of epithelial cell migration (biological process, GO:0010634)
- PPM1F: involved in, ISS
- TGFB2: involved in, ISS
- SOX9: involved in, ISS
- CTSH: involved in, ISS

positive regulation of epithelial cell proliferation (biological process, GO:0050679)
- C5AR1: involved in, ISS
- SOX9: involved in, ISS
- MYC: involved in, ISS
- TGFA: involved in, ISS

positive regulation of epithelial to mesenchymal transition (biological process, GO:0010718)
- TGFB1: involved in, ISS
- TGFB3: involved in, ISS
- TGFB2: involved in, ISS
- CRB2: involved in, ISS (occurs in primitive streak)

positive regulation of establishment of endothelial barrier (biological process, GO:1903142)
- PROC: involved in, ISS

positive regulation of excitatory postsynaptic potential (biological process, GO:2000463)
- CUX2: involved in, ISS (occurs in cortical layer II; occurs in cortical layer III)

positive regulation of execution phase of apoptosis (biological process, GO:1900119)
- PTGIS: involved in, ISS

positive regulation of extrinsic apoptotic signaling pathway (biological process, GO:2001238)
- GPER1: involved in, ISS

positive regulation of fatty acid metabolic process (biological process, GO:0045923)
- APM1: involved in, ISS

positive regulation of fibroblast growth factor receptor signaling pathway (biological process, GO:0045743)
- DSTYK: involved in, ISS

positive regulation of fibroblast migration (biological process, GO:0010763)
- TGFB1: involved in, ISS

positive regulation of fibroblast proliferation (biological process, GO:0048146)
- MYC: involved in, ISS
- GAS6: involved in, ISS

positive regulation of filopodium assembly (biological process, GO:0051491)
- DPYSL3: involved in, ISS

positive regulation of flagellated sperm motility involved in capacitation (biological process, GO:0060474)
- DEFB1: involved in, ISS

positive regulation of focal adhesion assembly (biological process, GO:0051894)
- PPM1F: involved in, ISS

positive regulation of gene expression (biological process, GO:0010628)
- PPM1F: involved in, ISS
- ACTG2: involved in, ISS (has input UniProtKB:E1C3A6)
- TGFBR1: involved in, ISS
- CUX2: involved in, ISS (occurs in cortical layer II; occurs in cortical layer III)
- MED1: involved in, ISS
- GPER1: involved in, ISS
- LILRB1: involved in, ISS
- ACTA2: involved in, ISS (has input UniProtKB:E1C3A6)
- SOX9: involved in, ISS
- AR: involved in, ISS
- HPN: involved in, ISS
- NKX3-1: involved in, ISS
- HMGA2: involved in, ISS
- CTSH: involved in, ISS
- GAS6: involved in, ISS
- CCL3: involved in, ISS
- SRY: involved in, ISS
- RAMP2: involved in, ISS
- HMGB2: involved in, ISS
- ACTC1: involved in, ISS (has input UniProtKB:E1C3A6)
